# Reduced leukocyte alkaline phosphatase

Organism: Homo sapiens
Source: Human Phenotype Ontology gene annotations

Decreased alkaline phosphatase measured within leukocytes.

Genes with this phenotype in their diseases (2):
- ABL1 (ABL proto-oncogene 1, non-receptor tyrosine kinase): chronic myeloid leukemia (OMIM:608232)
- BCR (BCR activator of RhoGEF and GTPase): chronic myeloid leukemia (OMIM:608232)

Identifier: HP:0004852
Synonyms: Low leukocyte alkaline phosphatase; Reduced leukocyte ALP
Parent terms: is a Decreased circulating alkaline phosphatase activity
